# tRNA-dihydrouridine20b synthase activity

Organism: Saccharomyces cerevisiae S288C
Source: Gene Ontology annotations
Aspect: molecular function
Evidence codes: IEA electronic annotation; IMP mutant phenotype

Catalysis of the reaction: a 5,6-dihydrouracil20b in tRNA + NAD(P) = H+ + a uracil20b in tRNA + NAD(P)H.

Genes annotated directly (1):
- DUS4 (tRNA dihydrouridine synthase): enables, IMP PMID:14970222; IEA

Identifier: GO:0102267
Parent terms: is a tRNA dihydrouridine synthase activity
